# ZNF572 (zinc finger protein 572)

Organism: Homo sapiens
Source: ChEA3 tissue library, heart
Content: genes co-expressed with the factor in samples of this tissue

Co-expressed genes (300):
PDIK1L, ZBTB41, SAMTOR, ZNF98, ZNF354B, FPGT, CYP39A1, EFCAB7, SEPSECS, ZNF492, GPRIN3, FGF12, LIN7A, ZNF14, ZNF709, SWT1, FOLH1, CFAP418, EEIG2, ZNF501, OXR1, NLGN1, KLF12, HYLS1, CCDC121,
SYCP2, ZNF132, GAS2, CSRNP3, PIBF1, LIN9, DPY19L1P2, ZNF248, GYPA, ZNF502, BARD1, TRPC6, TBL1XR1, UBR1, MANEA, IKZF2, SLC26A7, EFCAB13, ZNF454, ZNF181, INPP4B, CCDC102B, ZNF367, IFIT5, SNX13,
GPR22, SMAD5, PIK3CA, LRRC40, POPDC1, ZNF12, HFM1, MAN1A2P1, IFT88, TMEM74, RPL17P19, FBXL3, STAG1, SLFN14, NR3C1, ZNF615, GLRB, CTNNA3, IFIT1B, ETAA1, DENND1B, PKN2, ZNF654, AL356053.1, KLHL13,
BBS10, AGL, ELMOD2, TBC1D19, MYNN, TAF9B, ZNF184, ASTE1, HLTF, TMEM106B, RP11-366M4.11, CCDC7, LANCL1, COL21A1, TOP2B, MINDY3, FOXN2, FEM1B, ZNF542P, CEP70, JAK2, PNPLA8, PLEKHF2, RP11-863K10.4, SP4,
FAM185BP, ZNF684, ARHGAP5, ZNF420, ACADL, ZNF230, SMIM43, TNNI3K, GNPDA2, SFR1, TBC1D12, ZNF354C, LZIC, TRIM23, PRLR, ARMCX5, DCK, KITLG, GAS2L3, WDR5B, MORC3, FOLH1B, HCFC2, CRYBG3, AF186192.5,
IPCEF1, TMEM117, GAB1, AC004076.9, CCDC126, ATP11B, ZNF594, ZNF491, SLC9C1, ARL14EP, CNOT11, OPN5, B3GALNT1, ZBED8L, ZBTB6, LYSMD3, IBTK, DCLRE1A, MEF2A, BTBD8, LNX2, RLIG1, ZFP37, SLC27A6, ZNF17,
PIK3CG, ARL6, PHOSPHO2, AC159540.14, MLH3, TRIM60P18, LTN1, ZNF180, NRK, MS4A1, SLF1, ZFX, CD109, PSD3, DOP1A, TMEM170B, TASOR, DCHS2, LNPK, MB21D2, FAABTP, COL24A1, ITCH, CEP192, CDKL2,
PALS1, FASTKD3, ABCA11P, FANCL, RADX, FIGNL1, ZNF823, MAP4K3, CMTR2, ZNF763, CH17-39B16.1, DPY19L1P1, TLR10, PPP1CB, KCNA4, SYDE2, CRNKL1, SCAF11, TIGD7, DESI2, GPSM2, SPATA7, ZMYM5, STAM2, FAM218A,
MTMR8, ZFP2, APPBP2, CLIC4, ZNF559, PTAR1, ZNF644, MATCAP2, GABRA4, ZNF658, IL1RAPL1, PRTFDC1, NUP35, KLHL24, OPCML, AASDH, SIKE1, ZFP3, ZFYVE16, PDSS1P1, NBN, PIH1D2, SLC22A16, KRABD2, APC,
MAP10, ZNF449, ZNF77, FCHO2, RP11-835E18.4, THAP2, MLF1, ING3, ZNF518B, BIVM, PLN, SLC25A46, ARHGAP12, GORAB, KBTBD3, KIAA1143, MBOAT2, ZDHHC17, SETDB2, CGGBP1, ZNF510, WDSUB1, FNIP1, ZNF704, ARHGEF33,
RICTOR, RBAK, ARB2A, NHLRC3, MBLAC2, TBC1D31, CRPPA, RAP2A, ATG4C, KIAA0825, PRMT9, ERBB4, ZBTB44, RAB33B, CCDC50, CDKL4, ZFP1, GABRB1, OSBPL8, AC026348.1, COMMD10, ZNF487, NBAS, ATE1, PYGO1,
MED7, HBP1, PEG3, ATF2, ZNF284, PJA2, ZSCAN26, YOD1, C9orf72, RP11-213G2.3, TEFM, FAM76A, TCEAL7, PLCXD3, FAM135A, VPS54, NEK1, ZNF285, USP1, ZNF781, KIAA1586, ZHX1, ESRRG, CPNE3, PEX2
